Relations of Homo sapiens MAP4K3 in MSigDB transcription factor motif sets, through Pathway Commons

MAP4K3 has its expression controlled by ELK1; ESRRA; GATA1; GCM1; GFI1; GTF2A1; GTF2A2; LEF1; LMO2; MAZ; NF1; NR1H4; PAX4; SP1; TCF3; YY1.